Compounds and their targets, Probes & Drugs
Organism: Homo sapiens

PD218130: TAAR1 (cellular pActivity 5.54)
PD218216: TAAR1 (cellular pActivity 5.75)
PHENPROMETHAMINE: TAAR1 (cellular pActivity 5.84)
PD233605: TAAR1 (cellular pActivity 5.91)
FORMETOREX: TAAR1 (cellular pActivity 5.94)
PD242209: TAAR1 (cellular pActivity 5.98)
PD217063: TAAR1 (cellular pActivity 6.12)
PD218299: TAAR1 (cellular pActivity 6.13)
PD219042: TAAR1 (cellular pActivity 6.28)
PD216734: TAAR1 (cellular pActivity 6.3)
PD217647: TAAR1 (cellular pActivity 6.4)
PD218379: TAAR1 (cellular pActivity 6.44)
PD218159: TAAR1 (cellular pActivity 6.51)
N-Methylphenethylamine (hydrochloride): TAAR1 (cellular pActivity 6.6)
PD241365: TAAR1 (cellular pActivity 6.73)
PD216851: TAAR1 (cellular pActivity 6.8)
(-)-2-Phenylpropylamine: TAAR1 (cellular pActivity 6.89)
[2-(2-Fluorophenyl)ethyl](methyl)amine: TAAR1 (cellular pActivity 6.93)
PD216864: TAAR1 (cellular pActivity 7.19)
PD217404: TAAR1 (cellular pActivity 7.19)
PD128580: TAAR1 (cellular pActivity 7.29)
L-6355: TAAR1 (cellular pActivity 7.48)
PD242220: TAAR1 (cellular pActivity 7.5)
PD243037: TAAR1 (cellular pActivity 7.6)
S-18616: TAAR1 (cellular pActivity 7.82)
ZH8965: TAAR1 (cellular pActivity 8.02)
PD218419: TAAR1 (cellular pActivity 8.08)
EPPTB: TAAR1 (inverse agonist; biochemical pActivity 5.1)
ISOAMYLAMINE: TAAR3 (agonist; biochemical pActivity 5.0)
dimethylethylamine: TAAR5 (agonist; biochemical pActivity 6.15)
trimethylamine: TAAR5 (agonist; biochemical pActivity 6.52; cellular pActivity 5.68)
PD046309: TAAR5 (cellular pActivity 5.36); TAAR1 (biochemical pActivity 6.72; cellular pActivity 5.82)
PD133294: TAC1
NEUROKININ A: TACR1 (agonist; biochemical pActivity 7.75; cellular pActivity 6.2); TACR3 (agonist; biochemical pActivity 6.3; cellular pActivity 7.32); TACR2 (agonist; biochemical pActivity 9.1; cellular pActivity 8.92)
septide: TACR1 (agonist; biochemical pActivity 8.15)
Sar9, Met (O2)11-Substance P: TACR1 (agonist; biochemical pActivity 9.56; cellular pActivity 9.96)
FOSNETUPITANT: TACR1 (antagonist)
[18F]SPA-RQ: TACR1 (antagonist)
T2328: TACR1 (antagonist; biochemical pActivity 10.1)
VOFOPITANT: TACR1 (antagonist; biochemical pActivity 10.6; cellular pActivity 10.3; drug target)
